# PGF2-alpha Effect on Treatment

Organism: Homo sapiens
Source: Enrichr library Elsevier Pathway Collection
Set type: genes taking part in a curated pathway
Resource: http://www.transgene.ru/disease-pathways/

Genes (17):
- FOS (Fos proto-oncogene, AP-1 transcription factor subunit)
- GNAQ (G protein subunit alpha q)
- ITPR1 (inositol 1,4,5-trisphosphate receptor type 1)
- JUN (Jun proto-oncogene, AP-1 transcription factor subunit)
- MAP2K1 (mitogen-activated protein kinase kinase 1)
- MAP2K2 (mitogen-activated protein kinase kinase 2)
- MAPK1 (mitogen-activated protein kinase 1)
- MAPK3 (mitogen-activated protein kinase 3)
- MMP1 (matrix metallopeptidase 1)
- MMP2 (matrix metallopeptidase 2)
- MMP3 (matrix metallopeptidase 3)
- MMP9 (matrix metallopeptidase 9)
- PLCB1 (phospholipase C beta 1)
- PTGFR (prostaglandin F receptor)
- RAF1 (Raf-1 proto-oncogene, serine/threonine kinase)
- RASGRF1 (Ras protein specific guanine nucleotide releasing factor 1)
- RASGRP1 (RAS guanyl releasing protein 1)
